microRNA set: polarized epithelial cell differentiation (GO:0030859)
Species: Homo sapiens
Database: miEAA, GO Annotations indirect mature

microRNAs (176):
hsa-miR-599, hsa-miR-432-3p, hsa-miR-548ae-5p, hsa-miR-3646, hsa-miR-6844, hsa-miR-548aq-5p, hsa-miR-548bb-5p, hsa-miR-375-3p, hsa-miR-3125, hsa-miR-93-5p, hsa-miR-548as-5p, hsa-miR-26b-5p, hsa-miR-4735-5p, hsa-miR-548d-5p, hsa-miR-143-5p, hsa-miR-451b, hsa-miR-6789-3p, hsa-miR-93-3p, hsa-miR-3149, hsa-miR-548l, hsa-miR-4707-3p, hsa-miR-1301-3p, hsa-miR-4729, hsa-miR-302c-5p, hsa-miR-298,
hsa-miR-4638-5p, hsa-miR-296-5p, hsa-miR-4480, hsa-miR-5688, hsa-miR-30e-5p, hsa-miR-6778-5p, hsa-miR-4446-5p, hsa-miR-506-3p, hsa-miR-3194-3p, hsa-miR-325, hsa-miR-195-5p, hsa-miR-7156-3p, hsa-miR-548ad-5p, hsa-miR-5006-3p, hsa-miR-548p, hsa-miR-4258, hsa-miR-495-3p, hsa-miR-1244, hsa-miR-1229-3p, hsa-miR-7-2-3p, hsa-miR-3652, hsa-miR-204-5p, hsa-miR-3121-3p, hsa-miR-3923, hsa-miR-3529-3p,
hsa-miR-8054, hsa-miR-19a-3p, hsa-miR-759, hsa-miR-3159, hsa-miR-557, hsa-miR-519d-3p, hsa-miR-103a-3p, hsa-miR-548av-5p, hsa-miR-7852-3p, hsa-miR-6513-3p, hsa-miR-17-5p, hsa-miR-548au-5p, hsa-miR-5693, hsa-miR-4438, hsa-miR-200a-3p, hsa-miR-1304-3p, hsa-miR-548c-5p, hsa-miR-6859-5p, hsa-miR-630, hsa-let-7b-5p, hsa-miR-216b-3p, hsa-miR-3691-5p, hsa-miR-4430, hsa-miR-548o-5p, hsa-miR-6832-3p,
hsa-miR-4755-5p, hsa-miR-30a-5p, hsa-miR-2681-5p, hsa-miR-766-3p, hsa-miR-138-2-3p, hsa-miR-196a-3p, hsa-miR-129-5p, hsa-miR-548j-5p, hsa-miR-4654, hsa-miR-4648, hsa-miR-8064, hsa-miR-199a-3p, hsa-miR-424-3p, hsa-miR-548ak, hsa-miR-548b-5p, hsa-miR-3916, hsa-miR-4639-5p, hsa-miR-877-5p, hsa-miR-4769-5p, hsa-miR-3680-3p, hsa-miR-519b-3p, hsa-miR-623, hsa-miR-507, hsa-miR-590-3p, hsa-miR-603,
hsa-miR-3135b, hsa-miR-509-3p, hsa-miR-148a-3p, hsa-miR-140-5p, hsa-miR-6716-5p, hsa-miR-107, hsa-miR-16-5p, hsa-miR-5197-3p, hsa-miR-6890-3p, hsa-miR-5047, hsa-miR-595, hsa-miR-450b-5p, hsa-miR-519c-3p, hsa-miR-4703-3p, hsa-miR-30d-5p, hsa-miR-4797-5p, hsa-miR-106b-5p, hsa-miR-141-3p, hsa-miR-19b-3p, hsa-miR-30b-5p, hsa-miR-4520-3p, hsa-miR-122-5p, hsa-let-7c-5p, hsa-miR-5698, hsa-miR-548w,
hsa-miR-192-3p, hsa-miR-6787-3p, hsa-miR-545-3p, hsa-miR-548i, hsa-miR-6805-3p, hsa-miR-106a-5p, hsa-miR-548a-5p, hsa-miR-30c-5p, hsa-miR-6516-5p, hsa-miR-4775, hsa-miR-15a-5p, hsa-miR-5691, hsa-miR-548ab, hsa-miR-27a-3p, hsa-miR-3681-5p, hsa-miR-211-5p, hsa-miR-299-5p, hsa-miR-20b-5p, hsa-miR-6507-3p, hsa-miR-615-3p, hsa-miR-1307-3p, hsa-miR-6849-5p, hsa-miR-548ay-5p, hsa-miR-1233-5p, hsa-miR-186-5p,
hsa-miR-548ar-5p, hsa-miR-559, hsa-miR-20a-5p, hsa-miR-548k, hsa-miR-4284, hsa-miR-504-3p, hsa-miR-7151-3p, hsa-miR-548h-5p, hsa-miR-1468-3p, hsa-miR-548y, hsa-miR-519a-3p, hsa-miR-193b-3p, hsa-miR-329-5p, hsa-miR-3145-3p, hsa-miR-4272, hsa-miR-548ap-5p, hsa-miR-10a-3p, hsa-miR-877-3p, hsa-miR-6741-3p, hsa-miR-138-5p, hsa-miR-6499-3p, hsa-miR-548am-5p, hsa-miR-7-1-3p, hsa-miR-526b-3p, hsa-miR-142-5p,
hsa-miR-5590-3p
